Organism: Dictyostelium discoideum
Source: Gene Ontology annotations
Aspect: biological process
Evidence codes: IDA direct assay; IMP mutant phenotype

Genes annotated directly (2):
- nhe1 (Na-H exchanger): acts upstream of or within, IMP (has input mhcA; part of response to potassium ion) PMID:21239624
- pten (3-phosphatidylinositol 3-phosphatase): involved in, IDA (has input pakA) PMID:21169559

GO term: protein localization to trailing edge
A process in which a protein is transported to, or maintained at, the trailing edge. The trailing edge is the area of a motile cell opposite to the direction of movement.
Identifier: GO:0036051
Synonyms: protein localisation to trailing edge
Parent terms: is a intracellular protein localization
Child terms with annotated genes: protein localization to uropod (1)
